Compounds and their targets, Probes & Drugs
Organism: Homo sapiens
Each line gives the genes, then the name.

PAK1 (cellular pActivity 5.2) -> BJG-05-019
PAK1 (cellular pActivity 5.83); PAK4 (cellular pActivity 5.41); PAK2 (cellular pActivity 5.17) -> BJG-05-022
PAK1 (cellular pActivity 6.23) -> BJG-05-027
PAK1 (cellular pActivity 6.63) -> BJG-05-039
PAK1 (cellular pActivity 6.99) -> BJG-05-094
PAK1 (cellular pActivity 7.44) -> BJG-05-095
PAK1 (cellular pActivity 7.49) -> BJG-05-093
PAK1 (inhibitor; biochemical pActivity 7.43; cellular pActivity 7.31); PAK2 (inhibitor; biochemical pActivity 7.19; cellular pActivity 7.19); PAK3 (cellular pActivity 7.19) -> Il-94
PAK2 (allosteric modulator; biochemical pActivity 6.4); PAK1 (allosteric modulator; biochemical pActivity 8.15) -> compound 3 [PMID: 26191365]
PAK2 (cellular pActivity 6.14); PAK1 (cellular pActivity 6.36); PAK4 (cellular pActivity 6.82) -> BJG-05-014
PAK2 (inhibitor; biochemical pActivity 8.0) -> PQA-18
PAK4 (biochemical pActivity 4.84); PAK1 (biochemical pActivity 4.32) -> LCH-7749944
PAK4 (biochemical pActivity 8.57) -> PAK4-IN-2
PAK4 (degrader) -> CPS-021
PAK4 (inhibitor; biochemical pActivity 7.0); NAMPT (biochemical pActivity 6.92); PAK1 (cellular pActivity 5.96) -> padnarsertib
PAM (cellular pActivity 7.02) -> PD128272
PANC (biochemical pActivity 4.89) -> WAY-310430
PANC (biochemical pActivity 6.07) -> PD096175
PANE (biochemical pActivity 6.58) -> NADP+  (hydrate)
PANK1 (biochemical pActivity 7.0); PANK3 (biochemical pActivity 7.02); PANK2 (biochemical pActivity 7.04) -> Pantothenate Kinase Inhibitor
PANK3 (biochemical pActivity 5.76) -> PD120297
PANK3 (biochemical pActivity 6.29) -> Pantothenate kinase-IN-1
PANK3 (biochemical pActivity 6.46); PANK1 (biochemical pActivity 6.19) -> PD085791
PANK3 (biochemical pActivity 6.92) -> PD120295
PANK3 (biochemical pActivity 8.86) -> CLAZIPROTAMIDE
PANK3 (inhibitor; biochemical pActivity 8.94); PANK1 (inhibitor); PANK2 (inhibitor) -> PZ2891
PANX1 (cellular pActivity 6.57) -> E133
PANX1 (inhibitor; biochemical pActivity 7.27) -> EG-2184
PARC (biochemical pActivity 5.39); GYRA (biochemical pActivity 4.56) -> MMV665786
PARC (biochemical pActivity 6.3); GYRA (biochemical pActivity 7.0); GYRB (biochemical pActivity 7.0) -> A-62824
PARC (inhibitor); GYRB (inhibitor); GYRA (inhibitor) -> TNP-2092
PARC (inhibitor; drug target); PARE (inhibitor; drug target) -> ALATROFLOXACIN
PARC (inhibitor; drug target); PARE (inhibitor; drug target) -> ZABOFLOXACIN
PARE (biochemical pActivity 7.17); GYRB (biochemical pActivity 7.27) -> SPR720 (disodium)
PARG (biochemical pActivity 7.4) -> PDD00017238
PARG (biochemical pActivity 8.36; cellular pActivity 8.04) -> PDD00017272
PARG (inhibitor; biochemical pActivity 14.52) -> FORX-428
PARG (inhibitor; biochemical pActivity 7.59; cellular pActivity 7.43) -> PDD00017273
PARK7 (biochemical pActivity 7.36); UCHL1 (biochemical pActivity 4.72) -> JYQ-173
PARK7 (biochemical pActivity 7.68) -> JYQ-164
